microRNA set: Bladder Cancer
Species: Homo sapiens
Database: miEAA, miRPathDB WikiPathways mature

microRNAs (149):
- hsa-miR-7-1-3p
- hsa-miR-486-5p
- hsa-miR-378a-3p
- hsa-miR-668-3p
- hsa-miR-2861
- hsa-miR-425-5p
- hsa-miR-4677-3p
- hsa-miR-200c-5p
- hsa-miR-5682
- hsa-miR-212-3p
- hsa-miR-542-3p
- hsa-miR-4689
- hsa-miR-199a-5p
- hsa-miR-221-3p
- hsa-miR-622
- hsa-miR-34b-3p
- hsa-miR-138-5p
- hsa-miR-203a-5p
- hsa-miR-16-2-3p
- hsa-miR-1-3p
- hsa-miR-892b
- hsa-miR-3609
- hsa-miR-576-5p
- hsa-let-7c-5p
- hsa-miR-20a-5p
- hsa-let-7g-5p
- hsa-miR-663a
- hsa-miR-152-3p
- hsa-miR-96-5p
- hsa-miR-18b-5p
- hsa-miR-448
- hsa-miR-5003-5p
- hsa-miR-193a-3p
- hsa-miR-224-5p
- hsa-miR-497-5p
- hsa-miR-16-5p
- hsa-miR-6500-5p
- hsa-miR-20b-5p
- hsa-miR-205-5p
- hsa-miR-452-5p
- hsa-miR-130b-3p
- hsa-miR-29b-3p
- hsa-miR-106b-5p
- hsa-miR-708-5p
- hsa-miR-376c-3p
- hsa-miR-944
- hsa-miR-449a
- hsa-miR-203a-3p
- hsa-miR-181a-5p
- hsa-miR-195-5p
- hsa-miR-33b-5p
- hsa-miR-7845-5p
- hsa-miR-147a
- hsa-miR-499b-3p
- hsa-miR-155-3p
- hsa-miR-4531
- hsa-miR-28-5p
- hsa-miR-499a-5p
- hsa-miR-202-3p
- hsa-miR-133a-3p
- hsa-miR-27a-3p
- hsa-miR-4643
- hsa-miR-125b-5p
- hsa-miR-491-5p
- hsa-miR-4261
- hsa-miR-30c-5p
- hsa-miR-365a-3p
- hsa-miR-29a-3p
- hsa-miR-519d-3p
- hsa-miR-23b-3p
- hsa-miR-503-5p
- hsa-miR-34c-5p
- hsa-miR-4697-3p
- hsa-miR-4691-3p
- hsa-miR-6765-5p
- hsa-miR-130a-3p
- hsa-miR-1199-3p
- hsa-miR-4682
- hsa-miR-4719
- hsa-miR-92a-1-5p
- hsa-miR-101-3p
- hsa-miR-17-5p
- hsa-miR-133b
- hsa-miR-25-3p
- hsa-miR-23a-3p
- hsa-miR-9-3p
- hsa-miR-148a-3p
- hsa-miR-5197-5p
- hsa-miR-19a-3p
- hsa-miR-487a-3p
- hsa-miR-451a
- hsa-miR-223-3p
- hsa-miR-429
- hsa-miR-487b-3p
- hsa-miR-942-3p
- hsa-miR-106a-5p
- hsa-miR-1293
- hsa-miR-214-3p
- hsa-miR-125a-5p
- hsa-miR-21-5p
- hsa-miR-34a-3p
- hsa-miR-155-5p
- hsa-miR-1-5p
- hsa-miR-6074
- hsa-miR-135a-5p
- hsa-miR-208a-3p
- hsa-miR-216b-5p
- hsa-let-7a-5p
- hsa-miR-585-3p
- hsa-miR-4633-3p
- hsa-miR-15b-5p
- hsa-miR-93-5p
- hsa-miR-142-5p
- hsa-miR-30a-3p
- hsa-miR-6808-3p
- hsa-miR-6874-5p
- hsa-miR-513b-3p
- hsa-miR-6759-5p
- hsa-miR-330-3p
- hsa-miR-4483
- hsa-miR-499a-3p
- hsa-miR-302a-5p
- hsa-miR-34a-5p
- hsa-miR-98-5p
- hsa-miR-24-3p
- hsa-miR-134-5p
- hsa-miR-4254
- hsa-miR-3690
- hsa-miR-132-3p
- hsa-miR-1268a
- hsa-miR-3157-5p
- hsa-miR-326
- hsa-miR-30a-5p
- hsa-miR-143-3p
- hsa-miR-492
- hsa-miR-145-5p
- hsa-miR-208b-3p
- hsa-miR-1268b
- hsa-miR-494-3p
- hsa-miR-5590-3p
- hsa-miR-95-3p
- hsa-let-7i-5p
- hsa-miR-133a-5p
- hsa-miR-126-3p
- hsa-miR-550a-3p
- hsa-miR-206
- hsa-miR-146a-5p
- hsa-miR-5572
- hsa-miR-6813-5p
